# UDP-N-acetylmuramate dehydrogenase activity

Organism: Candidozyma auris
Source: Gene Ontology annotations
Aspect: molecular function
Evidence codes: IEA electronic annotation

Catalysis of the reaction: UDP-N-acetyl-alpha-D-muramate + NADP+ = UDP-N-acetyl-3-O-(1-carboxyvinyl)-alpha-D-glucosamine + NADPH + H+.

Genes annotated directly: enables, IEA (4):
- CJI97_002544
- CJI97_002835
- CJI97_003626
- CJI97_004951

Identifier: GO:0008762
Parent terms: is a oxidoreductase activity, acting on the CH-CH group of donors, NAD or NADP as acceptor
